recombinational interstrand cross-link repair
Canis lupus familiaris, Gene Ontology annotations

Removal of a DNA interstrand crosslink (a covalent attachment of DNA bases on opposite strands of the DNA) and restoration of the DNA by a mechanism that involves the exchange, reciprocal or nonreciprocal, of genetic material between the broken DNA molecule and a homologous DNA region.

Identifier: GO:0036298
Synonyms: recombination-dependent interstrand cross-link repair
Parent terms: is a recombinational repair; is a interstrand cross-link repair
Aspect: biological process
Evidence codes: IEA electronic annotation

Genes annotated directly (1):
- MCM9 (minichromosome maintenance 9 homologous recombination repair factor): involved in, IEA
